# TG(20:4(5Z,8Z,11Z,14Z)/18:1(9Z)/22:5(7Z,10Z,13Z,16Z,19Z))[iso6]

Organism: Homo sapiens
Source: Harmonizome dataset HMDB Metabolites of Enzymes
Set type: metabolite
Association: protein-metabolite associations by manual literature curation
Measurement: association by literature curation

Genes (26):
LIPE, CEL, DGAT1, MOGAT3, PLB1, MTTP, PLIN4, LIPF, APOC2, PNLIPRP2, PNPLA2, PNLIPRP1, MGLL, LIPC, PNLIPRP3, PNLIP, DGAT2, LIPG, PNPLA4, MOGAT2, LPL, CES1, GPAT3, P4HB, MOGAT1,
PNPLA3

Link: http://www.hmdb.ca/metabolites/HMDB10525
